Structure: abdominal 8 lateral chordotonal organ lch3
Species: Drosophila melanogaster
Database: Alliance of Genome Resources curated wild-type expression
Description: Triscolopidial chordotonal organ of larval abdominal segment 8, located laterally in the niche between the lateral transverse muscle LT1 and the epidermis.
Identifier: FBbt:00002933
Parent terms: is a larval sense organ; is a triscolopidial chordotonal organ; part of larval abdominal segment 8

Genes expressed here (1):
- tau (tau): (embryonic stage 17, immunohistochemistry) PMID:11578871; (embryonic stage 16, immunohistochemistry) PMID:11578871; 1 more
